# Sla2 (Src-like-adaptor 2)

Organism: Mus musculus
Source: TFLink, small-scale evidence

Targets (2):
- Csf1r (colony stimulating factor 1 receptor): inferred by curator [TRRUST]; PMID 17353186, 29087512
- Cd3e (CD3 antigen, epsilon polypeptide): inferred by curator [TRRUST]; PMID 12024036, 29087512
